Organism: Sus scrofa
Source: Gene Ontology annotations
Aspect: biological process
Evidence codes: IEA electronic annotation

Genes annotated directly (1):
- GBP1 (guanylate binding protein 1): involved in, IEA

GO term: non-canonical inflammasome complex assembly
The aggregation, arrangement and bonding together of a set of components to form a non-canonical inflammasome complex.
Identifier: GO:0160075
Parent terms: is a protein-containing complex assembly
